Organism: Homo sapiens
Source: miEAA, NPInter mature

microRNAs (1):
- hsa-miR-106a-3p

microRNA set: CTD-2270P14.3
